Organism: Homo sapiens
Source: ChEA3 tissue library, prostate
Content: genes co-expressed with the factor in samples of this tissue

Co-expressed genes (300):
HMGN1P10, ERMN, FLACC1, ASB15, MAEL, MYL10, GASK1A, MYOG, ZNF2, OR2L5, RPS21P1, MTND5P24, BTNL10P, RIIAD1, PPP1R14D, CAMK2A, CCR9, TTPA, BOLL, IQCF1, LEFTY1, TEKT3, LRRC3B, CHRNG, SMARCAL1,
RPL31, HNRNPA1P3, NENF, CHCHD5, TBCAP2, AC006994.3, FAM194C, AC017079.4, NHLH1, STK16, SH2D1B, SPATA45, CTD-2090I13.3, SLC7A13, MTCO3P21, RPL21P33, P2RX3, RP11-23E10.4, MIX23P3, ZCWPW2, TMEM17, IL24, SPMIP3, SP9, KCNH7,
NR1I3, ADAM5, COA5, FAHD2A, PECR, RP11-136C24.3, ABHD1, RPSAP22, C9orf153, RPGRIP1, DUSP28, RGS18, B3GAT2, NPB, ZG16, PHKG1, DLEC1, SHC1P2, GPA33, PDE6B, RPL23AP60, AC104058.1, RP11-46A10.6, RPL12P13, MTND4P30,
CFAP210, GBP1P1, RP11-480O10.2, SIX3, ICOS, GP5, NT5DC4, HHATL, SLC36A3, RP11-678L1.1, RPL23AP38, IL18RAP, MYLK4, DPP6, UBE2D4, RP5-928E24.4, RP11-734E19.1, B3GALT4, FAM161A, GPR35, CHRNA1, DGCR6, MGC2752, RP5-935K16.2, BRICD5,
KRTAP5-4, RP11-354K4.1, LL0XNC01-131B10.2, RP1-296G17.3, EFCAB10, ALKBH4, CCDC174, RP11-820K3.2, RPS2P32, PDILT, RP11-315D16.2, SAMD3, SLC60A2P1, SLC49A3, ANKRD20A17P, SPDYE7P, NPM1P4, RPL12P27, RMND5B, SRPK2P1, HMGN1P37, FAM78A, GBA1LP, FOXH1, SLC25A48,
BRD7P2, NLRC4, DGAT1, AC111200.2, KLHL30, CDHR4, PPP1R27, CCR3, DEGS2, RP11-444E17.6, CTD-2369P2.10, CCR2, AC083899.1, CAV3, C1orf35, KHK, RSPH9, CTSW, CTC-479C5.12, PTGIR, RP11-130L8.3, P2RY11, OR2W3, GABBR2, PP2D1,
SUN3, FUZ, GUSBP5, PIGM, CTA-253N17.1, TBCAP3, RNASEK-C17orf49, FOXP3, GRK4, RP11-44D5.1, GP1BB, CHST5, CD247, IL5RA, SLC36A2, CXCR2, CTU1, NDUFS6, RP11-434D2.9, FCF1P2, RP11-34P1.1, AC004953.1, ECE2, SERPINB10, ZNF257,
AC012454.4, RPL21P122, GS1-309P15.4, RP11-90O23.1, CXCR2P1, RPL23AP57, DNAJC17, LRRFIP1P1, CHI3L1, MIEN1, CRLF2, XIRP1, CLEC3B, PRR23C, RP11-113I24.1, SMDT1, FRG1CP, MESD, YWHAEP1, RP11-411B10.4, GGTA2P, RPF2, TIMP4, HADHA, METRN,
RP11-345J4.5, H3P16, TTC36, FRG1EP, PPM1N, KLLN, RP4-785G19.2, LOXL3, DNAJC30, AIPL1, CSTL1, ZNF414, RP11-10G12.2, M1AP, EMILIN3, RPL12P12, CXCR1, FCRLA, RP11-24B13.2, RP11-290O12.1, CCDC74BP1, RP11-93O17.2, RP1-13D10.3, PTGDR2, ESPNL,
GMCL1P2, AFG1L, POMC, HMGB1P1, STMND1, PLD5, PACRG, AC008686.1, TRIM54, RP11-578F21.4, AC068135.1, RP11-36C20.1, CIMIP6, EXOSC9, NHLH2, DALRD3, LYG1, FUT2BP, RPL12P15, PLEK, RP11-43P5.1, FASLG, POLD4, RXFP1, AL354828.1,
RPL5P7, LSMEM2, ST13P2, RBM44, QRSL1, FCMR, GINS2, RP11-277B15.1, SCN5A, RP11-329A14.1, FAM221B, RPSAP18, SEC14L4, IMP4, ANKRD23, SLC39A4, RPL13AP6, RPS8P10, CD48, CENPK, CCL15, JMJD8, RETREG2, HDDC2, RP11-983G14.3,
GLULP6, EMC3, RP11-107G24.3, AC108032.1, RPL5P9, ST13P15, HS3ST1, AC016717.1, MTND3P5, RP4-775D17.1, RP3-435K13.1, RPS29P6, OR2M4, MTCO1P54, AC092162.2, RP11-341N2.5, NQO2, AC007559.1, RP11-88L20.1, SULT6B1, RP11-393M18.5, MTND4LP14, AC110754.3, LYZL4, DNASE2

Transcription factor: EOMES (eomesodermin)
